# transcription coregulator activity

Organism: Rattus norvegicus
Source: Gene Ontology annotations
Aspect: molecular function
Further genes annotated only to more specific terms: 380
Evidence codes: IBA biological aspect of ancestor; IDA direct assay; IEA electronic annotation; ISO sequence orthology; ISS sequence or structural similarity; TAS traceable author statement

A transcription regulator activity that modulates the transcription of specific gene sets via binding to a DNA-binding transcription factor at a specific genomic locus, either on its own or as part of a complex. Coregulators often act by altering chromatin structure and modifications. For example, one class of transcription coregulators modifies chromatin structure through covalent modification of histones. A second class remodels the conformation of chromatin in an ATP-dependent fashion. A third class modulates interactions of DNA-bound DNA-binding transcription factors with other transcription coregulators.

Genes annotated directly (11):
- Ankrd1 (ankyrin repeat domain 1): enables, TAS PMID:15826945; IEA
- Ddx1 (DEAD-box helicase 1): enables, ISS; IEA; ISO
- Kdm3a (lysine demethylase 3A): enables, IBA; ISO
- Med1 (mediator complex subunit 1): enables, IDA PMID:10037764; IEA; ISO
- Med14 (mediator complex subunit 14): enables, IEA; IBA; ISO
- Med17 (mediator complex subunit 17): enables, IEA; IBA; ISO
- Med24 (mediator complex subunit 24): enables, IBA; ISO
- Med30 (mediator complex subunit 30): enables, IBA; IEA; ISO
- Med4 (mediator complex subunit 4): enables, IEA; IBA; ISO
- Pir (pirin): enables, ISS; IBA; IEA; ISO
- Thrap3 (thyroid hormone receptor associated protein 3): enables, IBA; ISO

Genes annotated directly: enables, IEA; ISO (15):
- Med12 (mediator complex subunit 12)
- Nsd1 (nuclear receptor binding SET domain protein 1)
- Aebp2 (AE binding protein 2)
- Lpxn (leupaxin)
- Wwtr1 (WW domain containing transcription regulator 1)
- Dhx9 (DExH-box helicase 9)
- Med13 (mediator complex subunit 13)
- Ptpn14 (protein tyrosine phosphatase, non-receptor type 14)
- Mta2 (metastasis associated 1 family, member 2)
- Zbtb46 (zinc finger and BTB domain containing 46)
- Ppargc1a (PPARG coactivator 1 alpha)
- Atf7ip (activating transcription factor 7 interacting protein)
- Kat2b (lysine acetyltransferase 2B)
- Nfkbiz (NFKB inhibitor zeta)
- Btaf1 (B-TFIID TATA-box binding protein associated factor 1)

Genes annotated directly: enables, IBA (40):
- Aff1 (ALF transcription elongation factor 1)
- Akirin2 (akirin 2)
- Atf7ip2 (activating transcription factor 7 interacting protein 2)
- Baz2b (bromodomain adjacent to zinc finger domain, 2B)
- Camta1 (calmodulin binding transcription activator 1)
- Ccar1 (cell division cycle and apoptosis regulator 1)
- Ccar2 (cell cycle and apoptosis regulator 2)
- Daxx (death-domain associated protein)
- Dpf1 (double PHD fingers 1)
- Fus (Fus RNA binding protein)
- Gmnn (geminin, DNA replication inhibitor)
- Gon4l (gon-4 like)
- Gps2 (G protein pathway suppressor 2)
- Gtf2a1 (general transcription factor 2A subunit 1)
- Gtf2a1l (general transcription factor 2A subunit 1 like)
- Hmga1 (high mobility group AT-hook 1)
- Hmga2 (high mobility group AT-hook 2)
- Hr (HR, lysine demethylase and nuclear receptor corepressor)
- Jmjd1c (jumonji domain containing 1C)
- Kat6a (lysine acetyltransferase 6A)
- Kat6b (lysine acetyltransferase 6B)
- Kat7 (lysine acetyltransferase 7)
- Kdm3b (lysine demethylase 3B)
- Ldb2 (LIM domain binding 2)
- Leo1 (LEO1 component of Paf1/RNA polymerase II complex)
- Mamstr (MEF2 activating motif and SAP domain containing transcriptional regulator)
- Mcidas (multiciliate differentiation and DNA synthesis associated cell cycle protein)
- Med21 (mediator complex subunit 21)
- Mtdh (metadherin)
- Npat (nuclear protein, co-activator of histone transcription)
- Pbxip1 (PBX homeobox interacting protein 1)
- Phf10 (PHD finger protein 10)
- Rai1 (retinoic acid induced 1)
- Smarcd1 (SWI/SNF related BAF chromatin remodeling complex subunit D1)
- Smarcd2 (SWI/SNF related BAF chromatin remodeling complex subunit D2)
- Smarcd3 (SWI/SNF related BAF chromatin remodeling complex subunit D3)
- Tcerg1l (transcription elongation regulator 1-like)
- Trim66 (tripartite motif-containing 66)
- Yaf2 (YY1 associated factor 2)
- Zfp653 (zinc finger protein 653)

Genes annotated directly: enables, ISO (22):
- Nfkb1 (nuclear factor kappa B subunit 1)
- Mnda (myeloid cell nuclear differentiation antigen)
- Tp53bp1 (tumor protein p53 binding protein 1)
- Aip (AHR interacting HSP90 co-chaperone)
- Ddx5 (DEAD-box helicase 5)
- Bcl11a (BCL11 transcription factor A)
- Brd4 (bromodomain containing 4)
- Arid3a (AT-rich interaction domain 3A)
- Med26 (mediator complex subunit 26)
- Hcfc2 (host cell factor C2)
- Ldb1 (LIM domain binding 1)
- Bmal1 (basic helix-loop-helix ARNT like 1)
- Zfp764l1 (zinc finger protein 764 like 1)
- Muc1 (mucin 1, cell surface associated)
- Raly (RALY heterogeneous nuclear ribonucleoprotein)
- Rad54l2 (RAD54 like 2)
- Trrap (transformation/transcription domain-associated protein)
- Yap1 (Yes1 associated transcriptional regulator)
- Tdg (thymine-DNA glycosylase)
- Foxp3 (forkhead box P3)
- Calcoco1 (calcium binding and coiled coil domain 1)
- Nrg1 (neuregulin 1)

Genes annotated directly: enables, IEA; IBA (6):
LOC103694537, Med18, Med8, Nab1, Nab2, Supt20h

Genes annotated directly: enables, IEA (22):
Trim28 Med7 Crebbp Ep300 Med15 Med11 Pprc1 Lmo4 Med6 Med13l Nsd2 Med31 Supt20hl1 Med22 Supt20hl2 Med20 Med10 Med19 Ppargc1b Nrip1 Med9 Med12l

Identifier: GO:0003712
Synonyms: transcription cofactor activity; transcription coreceptor activity; transcriptional co-regulator
Parent terms: is a transcription regulator activity
Child terms with annotated genes: transcription coactivator activity (277); transcription corepressor activity (191)
